Organism: Mus musculus
Source: RegNetwork

Targets (1):
Nkx2-5

Regulator: Irx3 (Iroquois related homeobox 3)
